# regulation of embryonic development (GO:0045995)

Organism: Mus musculus
Source: miEAA, GO Annotations indirect mature

microRNAs (50):
mmu-miR-1192, mmu-miR-122-5p, mmu-miR-1264-3p, mmu-miR-129-5p, mmu-miR-136-5p, mmu-miR-149-5p, mmu-miR-15a-5p, mmu-miR-17-5p, mmu-miR-1897-5p, mmu-miR-190a-5p, mmu-miR-21a-5p, mmu-miR-22-3p, mmu-miR-223-3p, mmu-miR-297a-5p, mmu-miR-29c-3p, mmu-miR-3062-5p, mmu-miR-30e-5p, mmu-miR-3110-5p, mmu-miR-320-3p, mmu-miR-324-3p, mmu-miR-340-5p, mmu-miR-342-3p, mmu-miR-34b-5p, mmu-miR-377-3p, mmu-miR-3965,
mmu-miR-425-5p, mmu-miR-466b-3p, mmu-miR-466c-3p, mmu-miR-466d-5p, mmu-miR-466i-5p, mmu-miR-466k, mmu-miR-466l-5p, mmu-miR-466p-3p, mmu-miR-489-3p, mmu-miR-495-3p, mmu-miR-5098, mmu-miR-5106, mmu-miR-5116, mmu-miR-5125, mmu-miR-544-5p, mmu-miR-582-5p, mmu-miR-669a-5p, mmu-miR-669f-5p, mmu-miR-669l-5p, mmu-miR-669p-5p, mmu-miR-7b-5p, mmu-miR-878-3p, mmu-miR-9-5p, mmu-miR-93-5p, mmu-miR-96-3p
